GO term: A2A adenosine receptor binding
Species: Gallus gallus
Database: Gene Ontology annotations
Description: Binding to an A2A adenosine receptor.
Identifier: GO:0031687
Parent terms: is a adenosine receptor binding
Aspect: molecular function
Evidence codes: IEA electronic annotation

Genes annotated directly (1):
- OSGIN1 (oxidative stress induced growth inhibitor 1): enables, IEA
